Organism: Mus musculus
Source: DIANA-TarBase v9

Genes raised by the microRNA, by qPCR (1):
Irf8

Targets supported by HITS-CLIP (66):
Adnp2 Rrp8 Gmcl1 Zfp280d Hypk Rasgrp1 Alg11 St3gal1 Eea1 Setdb1 Mecr Rassf3 Mfsd11 Sertad3 Pcgf3 Appl1 H2-T23 Lrp10 Sesn2 Il6ra Slc36a4 Tbl1xr1 Ikbkb Zfp609 Fez2
Rras2 Mad2l1 Ppil4 Pou2f1 Dusp7 Pdcd11 Dennd1b Cdc42bpg Galt Lpar6 Gzmb Tbcel Il2rg Mreg Wipf2 Kat6a Pan2 Thoc1 Ark2n Tbx3 Satb1 Osm Qki Nuak1 Hinfp
Vti1a Atp11b Pvr Dmxl1 Rnf168 Impa1 Cmtr1 Il2rb Gm28043 Arhgef1 Smyd5 Rreb1 Ythdc1 Rab21 Kcnn4 Macir

Targets supported by HITS-CLIP, sRNA-Seq (60):
Uba2 Mgat1 Rpl4 Hk1 Sub1 Scaf1 Tuba4a Tpr Notch2 Vim Paip2 Agps Ckap2 Mcm4 Ghitm Zmym2 Hnrnpf Ppp4c Psmc1 Ncbp1 Eif5b Sf3b1 Csde1 Serf2 Ago2
Psap Wbp11 Phf20 Reep3 Trim44 Smc3 Dynll2 H2bc18 Spryd3 Ireb2 Ccm2 Pttg1ip Snd1 Mast2 Ier3 Ncaph2 Riok3 Tgfbr2 Rpl37 Iqgap1 Pip5k1a Map3k7 Raph1 Osbp Mat2a
Hpcal1 Cdc42se1 Gsk3b Atp5f1d Slc25a1 Nck1 Marchf8 Selenot Dnajb1 Rcn2

Targets supported by Western Blot (3):
- Cd9 (CD9 antigen)
- Dcstamp (dendrocyte expressed seven transmembrane protein)
- Prkaa1 (protein kinase, AMP-activated, alpha 1 catalytic subunit)

Targets supported by Western Blot, qPCR (3):
Cd47, Fos, Nfatc1

Targets supported by qPCR (6):
Akt1, Atp6v0d2, Nfkb1, Ocstamp, Oscar, Tal1

microRNA: mmu-miR-7b-5p
